microRNA set: AURKA
Species: Homo sapiens
Database: miEAA, miRTarBase mature

microRNAs (73):
- hsa-let-7b-5p
- hsa-miR-1226-5p
- hsa-miR-124-3p
- hsa-miR-129-1-3p
- hsa-miR-1290
- hsa-miR-137-3p
- hsa-miR-149-5p
- hsa-miR-154-5p
- hsa-miR-155-5p
- hsa-miR-183-5p
- hsa-miR-1914-5p
- hsa-miR-193a-3p
- hsa-miR-24-3p
- hsa-miR-25-3p
- hsa-miR-3127-5p
- hsa-miR-3152-5p
- hsa-miR-3167
- hsa-miR-32-5p
- hsa-miR-3611
- hsa-miR-3616-3p
- hsa-miR-363-3p
- hsa-miR-367-3p
- hsa-miR-378j
- hsa-miR-3918
- hsa-miR-4284
- hsa-miR-4326
- hsa-miR-4421
- hsa-miR-4436b-3p
- hsa-miR-4448
- hsa-miR-4476
- hsa-miR-4632-5p
- hsa-miR-4721
- hsa-miR-4755-3p
- hsa-miR-4774-3p
- hsa-miR-4777-5p
- hsa-miR-4782-5p
- hsa-miR-518c-5p
- hsa-miR-518d-5p
- hsa-miR-518e-5p
- hsa-miR-518f-5p
- hsa-miR-519a-5p
- hsa-miR-519b-5p
- hsa-miR-519c-5p
- hsa-miR-520c-5p
- hsa-miR-522-5p
- hsa-miR-523-5p
- hsa-miR-526a-5p
- hsa-miR-5699-3p
- hsa-miR-5706
- hsa-miR-578
- hsa-miR-581
- hsa-miR-660-3p
- hsa-miR-6734-5p
- hsa-miR-6735-5p
- hsa-miR-6736-3p
- hsa-miR-6748-3p
- hsa-miR-6778-3p
- hsa-miR-6779-3p
- hsa-miR-6791-3p
- hsa-miR-6829-3p
- hsa-miR-6834-5p
- hsa-miR-6836-3p
- hsa-miR-6839-5p
- hsa-miR-6876-5p
- hsa-miR-6879-5p
- hsa-miR-7152-5p
- hsa-miR-760
- hsa-miR-7843-5p
- hsa-miR-8076
- hsa-miR-876-5p
- hsa-miR-885-3p
- hsa-miR-92a-3p
- hsa-miR-92b-3p
